Disease: appendiceal neoplasm
Species: Xenopus laevis
Database: Alliance of Genome Resources disease annotations
Description: Tumors or cancer of the APPENDIX.
Identifier: DOID:11240
Synonyms: appendiceal neoplasms; appendix neoplasm; neoplasm of appendix
Parent terms: is a intestinal benign neoplasm; is a Cecal Neoplasms
Evidence codes: IEA electronic annotation

Associated genes (3):
- nap1l1.S (nucleosome assembly protein 1 like 1 S homeolog): marker via orthology, IEA based on NAP1L1 (Hsa)
- daxx.L (death-associated protein 6 L homeolog): implicated via orthology, IEA based on DAXX (Hsa)
- nap1l1.L (nucleosome assembly protein 1 like 1 L homeolog): marker via orthology, IEA based on NAP1L1 (Hsa)
